# MG-132

Organism: Homo sapiens
Source: DGIdb

Targets (6):
- ALDH1A1 (aldehyde dehydrogenase 1 family member A1): DTC
- PSMB1 (proteasome 20S subunit beta 1): DTC
- EHMT2 (euchromatic histone lysine methyltransferase 2): DTC
- PSMB2 (proteasome 20S subunit beta 2): DTC
- CFL1 (cofilin 1): DTC
- PSMB5 (proteasome 20S subunit beta 5): inhibitor; DTC, GuideToPharmacology
